Organism: Homo sapiens
Source: Gene Ontology annotations
Aspect: biological process
Evidence codes: IBA biological aspect of ancestor; IDA direct assay; IEA electronic annotation; IMP mutant phenotype; ISS sequence or structural similarity; NAS non-traceable author statement; TAS traceable author statement

Genes annotated directly (26):
- CCDC13 (coiled-coil domain containing 13): acts upstream of or within, IMP PMID:24816561 | involved in, IBA
- CEP126 (centrosomal protein 126): involved in, IMP PMID:24867236; IEA; IBA
- CHP1 (calcineurin like EF-hand protein 1): involved in, ISS
- CIB1 (calcium and integrin binding 1): involved in, IMP PMID:20951827
- CRIPT (CXXC repeat containing interactor of PDZ3 domain): involved in, ISS; IBA; IEA
- FSD1 (fibronectin type III and SPRY domain containing 1): involved in, IMP PMID:12154070; IMP PMID:12445389
- HOOK1 (hook microtubule tethering protein 1): involved in, IEA; IBA
- HOOK2 (hook microtubule tethering protein 2): involved in, IEA; IBA
- HOOK3 (hook microtubule tethering protein 3): involved in, IMP PMID:11238449; IEA; IBA
- KATNA1 (katanin catalytic subunit A1): involved in, IDA PMID:26929214; NAS PMID:28436967
- KATNAL1 (katanin catalytic subunit A1 like 1): involved in, NAS PMID:28436967
- KATNAL2 (katanin catalytic subunit A1 like 2): involved in, NAS PMID:28436967
- KATNB1 (katanin regulatory subunit B1): involved in, NAS PMID:28436967
- KATNBL1 (katanin regulatory subunit B1 like 1): involved in, IDA PMID:26929214; NAS PMID:28436967; IBA
- MAP10 (microtubule associated protein 10): involved in, IMP PMID:23264731; IBA
- MAPT (microtubule associated protein tau): involved in, TAS (occurs in CNS neuron (sensu Vertebrata)) PMID:26363795
- PCM1 (pericentriolar material 1): acts upstream of or within, IMP PMID:24816561 | involved in, IMP PMID:22797915
- PLK3 (polo like kinase 3): involved in, IMP PMID:20951827
- RHOA (ras homolog family member A): involved in, IMP PMID:31570889
- SLAIN2 (SLAIN family member 2): involved in, IMP PMID:21646404; IBA; IEA
- SLK (STE20 like kinase): involved in, IMP PMID:18287541
- STMN3 (stathmin 3): involved in, ISS; IEA
- TRDN (triadin): involved in, ISS
- TUBG1 (tubulin gamma 1): involved in, IEA
- TUBG2 (tubulin gamma 2): involved in, IEA
- WDR73 (WD repeat domain 73): involved in, IMP PMID:25466283; IBA

Genes annotated directly: involved in, IBA (16):
TUBGCP2, CLIP4, TUBGCP3, CCDC88A, CLIP3, CCDC88B, SLAIN1, CAMSAP2, DYNC1H1, TUBGCP4, CLIP2, CLIP1, TBCB, TUBGCP6, TUBGCP5, CCDC88C

Complexes and other annotated entities (6):
- Katanin complex, KATNA1-KATNB1 variant: involved in, NAS PMID:28436967
- Katanin complex, KATNA1-KATNBL1 variant: involved in, IDA PMID:26929214
- Katanin complex, KATNAL1-KATNB1 variant: involved in, NAS PMID:28436967
- Katanin complex, KATNAL1-KATNBL1 variant: involved in, NAS PMID:28436967
- Katanin complex, KATNAL2-KATNB1 variant: involved in, NAS PMID:28436967
- Katanin complex, KATNAL2-KATNBL1 variant: involved in, NAS PMID:28436967

Further genes annotated to more specific terms (23):
- CLASP1 (cytoplasmic linker associated protein 1)
- CPAP (centrosome assembly and centriole elongation protein)
- DLG1 (discs large MAGUK scaffold protein 1)
- EZR (ezrin)
- KANK1 (KN motif and ankyrin repeat domains 1)
- KIF19 (kinesin family member 19)
- KIF21A (kinesin family member 21A)
- KPNB1 (karyopherin subunit beta 1)
- LIMK2 (LIM domain kinase 2)
- MISP (mitotic spindle positioning)
- NUMA1 (nuclear mitotic apparatus protein 1)
- PAFAH1B1 (platelet activating factor acetylhydrolase 1b regulatory subunit 1)
- PDE4DIP (phosphodiesterase 4D interacting protein)
- PLK1 (polo like kinase 1)
- PPFIA1 (PPFI scaffold protein A1)
- PPFIBP1 (PPFIB scaffold protein 1)
- RAB11A (RAB11A, member RAS oncogene family)
- TACC1 (transforming acidic coiled-coil containing protein 1)
- TACC2 (transforming acidic coiled-coil containing protein 2)
- TACC3 (transforming acidic coiled-coil containing protein 3)
- TLN1 (talin 1)
- TPPP (tubulin polymerization promoting protein)
- TRPV4 (transient receptor potential cation channel subfamily V member 4)

GO term: cytoplasmic microtubule organization
A process that is carried out at the cellular level which results in the assembly, arrangement of constituent parts, or disassembly of structures formed of microtubules and associated proteins in the cytoplasm of a cell.
Identifier: GO:0031122
Synonyms: cytoplasmic microtubule organisation
Parent terms: is a microtubule cytoskeleton organization; is a supramolecular fiber organization
Child terms with annotated genes: cytoplasmic microtubule depolymerization (1); astral microtubule organization (15); cortical microtubule organization (9)
